Organism: Bos taurus
Source: Gene Ontology annotations
Aspect: biological process
Evidence codes: IBA biological aspect of ancestor; IEA electronic annotation

Genes annotated directly (4):
- RPS6KA6 (ribosomal protein S6 kinase A6): involved in, IBA
- RPS6KB2 (ribosomal protein S6 kinase B2): involved in, IBA
- RPTOR (regulatory associated protein of MTOR complex 1): involved in, IBA; IEA
- RPS6KB1 (ribosomal protein S6 kinase B1): involved in, IBA

Genes annotated directly: involved in, IEA (4):
- MTOR (mechanistic target of rapamycin kinase)
- LARP1 (La ribonucleoprotein 1, translational regulator)
- CARD11 (caspase recruitment domain family member 11)
- MLST8 (MTOR associated protein, LST8 homolog)

GO term: TORC1 signaling
A series of intracellular molecular signals mediated by TORC1; TOR (target of rapamycin) in complex with at least Raptor (regulatory-associated protein of TOR), or orthologs of, and other signaling components.
Identifier: GO:0038202
Synonyms: TORC1 signal transduction
Parent terms: is a TOR signaling
